MP:0005564 increased hemoglobin content
Mus musculus, Enrichr library MGI Mammalian Phenotype 2017

Set type: genes associated with a phenotype

Genes (57):
Abca14, Afm, Agtr1a, Angel1, Ap4e1, Asah1, Atl2, Bag1, Bbs5, Casq1, Cfb, Chn1, Clec10a, Cops4, Crlf3, Cyb561, Cyp1a1, Ahrr, Dkk3, Dock10, Egln1, Elmod1, Eme1, Epas1, Espn, Fes,
Fkbp10, Gpr183, Hjv, Hmgb3, Hpse, Jup, Kit, Lepr, Ltbp1, Mb, Mindy1, Myh1, Npr3, Nptn, Pik3cb, Ptpn2, Retsat, Runx1, Rxfp2, Slc30a8, Slc40a1, Smarcal1, Stk16, Tet2, Tfr2,
Tnfrsf18, Tppp, Txnip, Vhl, Ydjc, Zfp536
